hspa5
Homo sapiens, Harmonizome dataset GeneRIF Biological Term Annotations

heat shock 70kDa protein 5 (glucose-regulated protein, 78kDa). The protein encoded by this gene is a member of the heat shock protein 70 (HSP70) family. It is localized in the lumen of the endoplasmic reticulum (ER), and is involved in the folding and assembly of proteins in the ER. As this protein interacts with many ER proteins, it may play a key role in monitoring protein transport through the cell.[provided by RefSeq, Sep 2010] (NCBI Entrez Gene Database, 3309)

Set type: biological term
Association: gene-biological term associations from literature-supported statements describing functions of genes
Measurement: association by literature curation

Genes (10):
- TBP (TATA-box binding protein)
- ATF6 (activating transcription factor 6)
- SIL1 (SIL1 nucleotide exchange factor)
- ACTB (actin beta)
- PKM (pyruvate kinase M1/2)
- MAPK1 (mitogen-activated protein kinase 1)
- BIRC5 (baculoviral IAP repeat containing 5)
- RHO (rhodopsin)
- HSPA5 (heat shock protein family A (Hsp70) member 5)
- ACTN4 (actinin alpha 4)
